TAGAP (Homo sapiens): relations recorded in curated interaction databases

TAGAP interacts with BLK (BioGRID) [PMID 33961781]; CCDC43 (BioGRID) [PMID 33961781]; CHMP3 (BioGRID) [PMID 33961781]; CTNNAL1 (BioGRID) [PMID 33961781]; DTNA (BioGRID) [PMID 33961781]; DTNB (BioGRID) [PMID 33961781]; HSF2BP (IntAct/BioGRID) [PMID 32296183]; INSIG2 (BioGRID) [PMID 32322062]; METTL18 (BioGRID) [PMID 33961781]; PUS7 (BioGRID) [PMID 33961781]; SNTA1 (BioGRID) [PMID 33961781]; SNTB1 (BioGRID) [PMID 33961781]; SNTB2 (BioGRID) [PMID 33961781]; TOMM34 (BioGRID) [PMID 33961781]; UTRN (BioGRID) [PMID 33961781]; VRK1 (BioGRID) [PMID 33961781].